Disease: Bietti crystalline corneoretinal dystrophy
Species: Rattus norvegicus
Database: Rat Genome Database disease ontology annotations
Description: A retinal degeneration that is characterized by crystals in the cornea, shiny deposits on the retina and progressive atrophy of the retina, choriocapillaris and choroid, has material basis in autosomal recessive inheritance of homozygous or compound heterozygous mutation in the CYP4V2 gene on chromosome 4q35.
Identifier: DOID:0050664
Synonyms: BCD; Bietti's crystalline corneoretinal dystrophy; Bietti's crystalline dystrophy; Bietti Crystalline Dystrophy; Bietti Crystalline Retinopathy; Bietti tapetoretinal degeneration with marginal corneal dystrophy
Parent terms: is a corneal dystrophy; is a retinal disease; is a retinal degeneration
Evidence codes: ISO sequence orthology; ISS sequence or structural similarity

Genes annotated directly (3):
- Abca4 (ATP binding cassette subfamily A member 4): ISO from ClinVar PMID:10958761
- Cyp4v3 (cytochrome P450, family 4, subfamily v, polypeptide 3): ISO from CTD; ISO from OMIM; ISO from ClinVar PMID:15042513; 1 more
- Th (tyrosine hydroxylase): ISO from ClinVar PMID:25741868
